microRNA set: interleukin-9-mediated signaling pathway (GO:0038113)
Species: Mus musculus
Database: miEAA, GO Annotations indirect mature

microRNAs (31):
mmu-let-7b-5p mmu-miR-106a-5p mmu-miR-106b-5p mmu-miR-1195 mmu-miR-124-3p mmu-miR-125a-5p mmu-miR-125b-5p mmu-miR-135a-2-3p mmu-miR-146a-5p mmu-miR-17-5p mmu-miR-181a-5p mmu-miR-19b-3p mmu-miR-20a-5p mmu-miR-223-3p mmu-miR-23a-3p mmu-miR-297b-3p mmu-miR-3082-3p mmu-miR-3089-5p mmu-miR-3102-3p mmu-miR-351-5p mmu-miR-376b-3p mmu-miR-466a-3p mmu-miR-466d-3p mmu-miR-466e-3p mmu-miR-466n-3p
mmu-miR-467g mmu-miR-669f-3p mmu-miR-669m-3p mmu-miR-709 mmu-miR-875-5p mmu-miR-93-5p
